Organism: Danio rerio
Source: FishEnrichr library Anatomy GeneRIF Predicted zscore
Set type: genes predicted for the term from their co-expression with genes already linked to it

Genes (32):
ptch2, vangl2, neurog1, tfap2c, sgca, fras1, sox21a, ascl1b, her8a, sox2, frem2a, isl2a, smo, hoxd4a, col4a5, dld, thbs4b, prdm12b, dbx1b, and1, sox11a, fgf4, col4a6, frem3, pou3f2b,
greb1, dla, stac3, gli1, crabp2a, znf503, notch3

Gene set: notochord posterior region
